regulation of beta-glucan biosynthetic process
Candida parapsilosis CDC317, Gene Ontology annotations

Any process that modulates the frequency, rate or extent of the chemical reactions and pathways relusting in the formation of beta-glucans.

Identifier: GO:0032951
Synonyms: regulation of beta-glucan anabolism; regulation of beta-glucan biosynthesis; regulation of beta-glucan formation; regulation of beta-glucan synthesis
Parent terms: is a regulation of glucan biosynthetic process; is a regulation of beta-glucan metabolic process
Regulates: regulates beta-glucan biosynthetic process
Child terms with annotated genes: regulation of (1->3)-beta-D-glucan biosynthetic process (5); regulation of fungal-type cell wall beta-glucan biosynthetic process (2)
Aspect: biological process
Evidence codes: IEA electronic annotation

Genes annotated directly (1):
- CDC42 (Rho family GTPase): acts upstream of or within, IEA

Further genes annotated to more specific terms (5):
FLC2 PKC1 RHO1 ROM2 SAC7
